Sordaria araneosa: curated Gene Ontology annotations
Source: UniProt-GOA
Evidence codes: ISS sequence or structural similarity

(2E,6E)-farnesyl diphosphate synthase activity (molecular function, GO:0004337)
- sdnC (Geranylgeranyl diphosphate synthase sdnC): enables, ISS

GDP-mannose 4,6-dehydratase activity (molecular function, GO:0008446)
- sdnI (GDP-mannose 4,6-dehydratase sdnI): enables, ISS

dimethylallyltranstransferase activity (molecular function, GO:0004161)
- sdnC: enables, ISS

geranylgeranyl diphosphate synthase activity (molecular function, GO:0004311)
- sdnC: enables, ISS
